DDX47 (Homo sapiens): relations recorded in curated interaction databases

DDX47 interacts with AATF (BioGRID) [PMID 31363146]; ABT1 (BioGRID) [PMID 33961781, 35271311]; AGO1 (IntAct/BioGRID) [PMID 17932509]; AGO2 (IntAct) [PMID 17932509]; AKR7L (BioGRID) [PMID 33961781]; ANLN (BioGRID) [PMID 31586073]; ANPEP (BioGRID) [PMID 34709727]; AP2M1 (BioGRID) [PMID 26344197]; APP (BioGRID) [PMID 21832049]; ARIH1 (IntAct/BioGRID) [PMID 28514442, 33961781]; AXL (IntAct/BioGRID) [PMID 35384245]; BIRC3 (BioGRID) [PMID 30948266]; BMX (IntAct/BioGRID) [PMID 31980649]; BRD1 (BioGRID) [PMID 31753913]; BRD4 (BioGRID) [PMID 31239290, 32416067]; BRD7 (BioGRID) [PMID 30940648]; BTF3 (BioGRID) [PMID 33644029]; CAND1 (IntAct/BioGRID) [PMID 21145461]; CASP8 (IntAct) [PMID 34591642]; CCN6 (IntAct/BioGRID) [PMID 26186194, 28514442, 33961781]; CCNF (BioGRID) [PMID 33729478]; CD6 (BioGRID) [PMID 33961781]; CDC34 (BioGRID) [PMID 29564676]; CDC42 (BioGRID) [PMID 31871319]; CDC5L (IntAct/BioGRID) [PMID 20467437, 26344197].
DDX47 interacts with CDCA5 (BioGRID) [PMID 31010829]; CDKL2 (IntAct/BioGRID) [PMID 32707033]; CEP128 (IntAct/BioGRID) [PMID 26638075]; CEP164 (IntAct/BioGRID) [PMID 26638075]; CEP290 (IntAct/BioGRID) [PMID 26638075]; CFTR (IntAct) [PMID 36012204]; CHD3 (BioGRID) [PMID 28977666]; CHD4 (BioGRID) [PMID 28977666]; CHMP4B (BioGRID) [PMID 31586073]; CIT (BioGRID) [PMID 31586073]; COIL (BioGRID) [PMID 34079125]; CUL7 (BioGRID) [PMID 24711643]; CYLD (BioGRID) [PMID 27591049]; DCAF13 (BioGRID) [PMID 26344197]; DDRGK1 (BioGRID) [PMID 32807901]; DDX18 (BioGRID) [PMID 26344197]; DDX41 (IntAct) [PMID 25920683]; DDX60 (IntAct/BioGRID) [PMID 30833792]; DOT1L (BioGRID) [PMID 35850772]; DPP4 (BioGRID) [PMID 34709727]; E2F4 (BioGRID) [PMID 35253629]; EED (BioGRID) [PMID 24457600]; EFTUD2 (BioGRID) [PMID 28515276]; EGFR (BioGRID) [PMID 24797263]; EP300 (BioGRID) [PMID 33742100].
DDX47 interacts with ESF1 (BioGRID) [PMID 35271311]; ESR2 (BioGRID) [PMID 29509190]; EXOSC4 (BioGRID) [PMID 22939629]; EZH2 (BioGRID) [PMID 36517590]; FANCD2 (BioGRID) [PMID 31180492]; FBL (IntAct/BioGRID) [PMID 29568061]; FGFR3 (IntAct/BioGRID) [PMID 35384245]; FLT1 (IntAct/BioGRID) [PMID 35384245]; FLT3 (IntAct/BioGRID) [PMID 35384245]; FLT4 (IntAct/BioGRID) [PMID 35384245]; FN1 (IntAct/BioGRID) [PMID 19738201]; FOXA1 (BioGRID) [PMID 27926873]; FTL (BioGRID) [PMID 33961781]; FURIN (BioGRID) [PMID 34709727]; FZR1 (BioGRID) [PMID 33306668]; G3BP1 (BioGRID) [PMID 26777405]; GABARAP (IntAct) [PMID 15977068]; GNB2 (BioGRID) [PMID 37689310]; GRHL1 (IntAct) [PMID 35013237]; GSK3B (IntAct/BioGRID) [PMID 32707033]; GTPBP4 (BioGRID) [PMID 26344197]; H4C1 (BioGRID) [PMID 30804502]; H4C11 (BioGRID) [PMID 30804502]; H4C12 (BioGRID) [PMID 30804502]; H4C13 (BioGRID) [PMID 30804502].
DDX47 interacts with H4C14 (BioGRID) [PMID 30804502]; H4C15 (BioGRID) [PMID 30804502]; H4C16 (BioGRID) [PMID 30804502]; H4C2 (BioGRID) [PMID 30804502]; H4C3 (BioGRID) [PMID 30804502]; H4C4 (BioGRID) [PMID 30804502]; H4C5 (BioGRID) [PMID 30804502]; H4C6 (BioGRID) [PMID 30804502]; H4C8 (BioGRID) [PMID 30804502]; H4C9 (BioGRID) [PMID 30804502]; HDAC5 (BioGRID) [PMID 21081666]; HDGF (IntAct/BioGRID) [PMID 21907836]; HDLBP (BioGRID) [PMID 36244648]; HNF4A (BIND) [PMID 14988562]; HNRNPU (IntAct/BioGRID) [PMID 26496610]; HSCB (IntAct/BioGRID) [PMID 28380382]; HSPA8 (BioGRID) [PMID 32687490]; IFI16 (BioGRID) [PMID 25693804, 31665637]; JUN (IntAct) [PMID 25609649]; KIF14 (BioGRID) [PMID 31586073]; KIF20A (BioGRID) [PMID 31586073]; KRAS (IntAct/BioGRID) [PMID 21988832]; LGALS9 (BioGRID) [PMID 31995728]; LIN28A (IntAct) [PMID 34816099]; LMTK3 (IntAct/BioGRID) [PMID 35384245].
DDX47 interacts with LRRK2 (IntAct) [PMID 31046837]; MAP4K2 (BioGRID) [PMID 32640226]; MCM9 (BioGRID) [PMID 26300262, 26870752]; MECOM (BioGRID) [PMID 30462309]; MEN1 (BioGRID) [PMID 35850772]; MLH1 (IntAct/BioGRID) [PMID 20706999]; MNDA (IntAct/BioGRID) [PMID 25665578]; MYC (IntAct/BioGRID) [PMID 21150319, 29467282, 35013218, 36424410]; MYCN (BioGRID) [PMID 35013218]; NCL (BioGRID) [PMID 27049334]; NIPBL (BioGRID) [PMID 31010829]; NOL10 (IntAct/BioGRID) [PMID 28514442, 33961781]; NOL8 (IntAct/BioGRID) [PMID 28514442]; NOP2 (BioGRID) [PMID 26344197]; NOP58 (BioGRID) [PMID 26344197]; NPM1 (IntAct/BioGRID) [PMID 26496610]; NR2C2 (BioGRID) [PMID 30463901]; NR3C1 (BioGRID) [PMID 28611094]; NUPR1 (BioGRID) [PMID 32780723]; OBSL1 (BioGRID) [PMID 24711643]; OGT (BioGRID) [PMID 32994395]; PANX1 (BioGRID) [PMID 34079125]; PARVA (IntAct/BioGRID) [PMID 26186194, 28514442]; PDS5A (BioGRID) [PMID 31010829]; PLEKHA4 (BioGRID) [PMID 31091453].
DDX47 interacts with POC5 (IntAct/BioGRID) [PMID 26638075]; POLR1C (BioGRID) [PMID 26344197]; POU5F1 (BioGRID) [PMID 26687479]; PRC1 (BioGRID) [PMID 31586073]; PRDM16 (BioGRID) [PMID 30462309]; PRKN (BioGRID) [PMID 24244333, 35256949, 35509820]; PRNP (IntAct/BioGRID) [PMID 18482256]; PSMD14 (BioGRID) [PMID 30745168]; PTEN (BioGRID) [PMID 31685992]; RAB5A (IntAct/BioGRID) [PMID 31980649]; RAC2 (BioGRID) [PMID 31871319]; RAD21 (BioGRID) [PMID 31010829]; RAF1 (BioGRID) [PMID 36244648]; RARA (BioGRID) [PMID 26496610]; RBM15B (BioGRID) [PMID 26344197]; RC3H1 (BioGRID) [PMID 30209976]; REST (BioGRID) [PMID 27976729]; RHOA (BioGRID) [PMID 31871319]; RHOB (BioGRID) [PMID 31871319]; RHOF (BioGRID) [PMID 31871319]; RHOH (BioGRID) [PMID 31871319]; RHOJ (BioGRID) [PMID 31871319]; RHOU (BioGRID) [PMID 31871319]; RND2 (BioGRID) [PMID 31871319]; RNF8 (BioGRID) [PMID 35831895].
DDX47 interacts with ROR1 (IntAct/BioGRID) [PMID 35384245]; RPGRIP1L (IntAct/BioGRID) [PMID 26638075]; RPL10 (IntAct/BioGRID) [PMID 26496610]; RPS11 (BioGRID) [PMID 35271311]; RRP1B (IntAct) [PMID 19710015, 20926688]; SART3 (IntAct/BioGRID) [PMID 19615732]; SIAE (BioGRID) [PMID 26186194]; SIRT6 (BioGRID) [PMID 34244565]; SLX4 (BioGRID) [PMID 37071664]; SMC1A (BioGRID) [PMID 31010829]; SMC3 (BioGRID) [PMID 31010829]; SPRTN (BioGRID) [PMID 33567341]; SRPK1 (IntAct/BioGRID) [PMID 23602568]; SRPK2 (IntAct/BioGRID) [PMID 32707033]; SRPK3 (IntAct/BioGRID) [PMID 32707033]; SRSF3 (BioGRID) [PMID 26344197]; STAG1 (BioGRID) [PMID 31010829]; STAG2 (BioGRID) [PMID 31010829]; STAU1 (BioGRID) [PMID 30948266]; TAF1 (BIND) [PMID 12808131]; TCTN1 (IntAct/BioGRID) [PMID 26638075]; TCTN2 (IntAct/BioGRID) [PMID 26638075]; TCTN3 (IntAct/BioGRID) [PMID 26638075]; TMPRSS11B (BioGRID) [PMID 34709727]; TMPRSS4 (BioGRID) [PMID 34709727].
DDX47 interacts with TOMM70 (IntAct) [PMID 36217030]; TRA2B (BioGRID) [PMID 26344197]; TRIM25 (BioGRID) [PMID 29117863]; TRIM67 (BioGRID) [PMID 36215168]; WAPL (BioGRID) [PMID 31010829]; WDR5 (BioGRID) [PMID 33022573]; WDR74 (BioGRID) [PMID 26344197]; WWP2 (BioGRID) [PMID 31048545]; XPO1 (BioGRID) [PMID 26673895]; ZC3H18 (BioGRID) [PMID 29298432]; ZNG1A (BioGRID) [PMID 26186194]; ZRANB1 (BioGRID) [PMID 35944360].